Neurod6 (neurogenic differentiation 6)
Mus musculus, TFLink, small- and large-scale evidence

Targets (2):
- Plppr4 (phospholipid phosphatase related 4)
- Ybx1 (Y box protein 1)
